Organism: Canis lupus familiaris
Source: Gene Ontology annotations
Aspect: biological process
Evidence codes: IBA biological aspect of ancestor; IEA electronic annotation

Genes annotated directly (2):
- NMB (neuromedin B): involved in, IBA
- NMBR (neuromedin B receptor): involved in, IEA

GO term: sneeze reflex
A reflex process that expels air forcibly from the mouth and nose in an explosive, spasmodic involuntary action resulting chiefly from irritation of the nasal mucous membrane.
Identifier: GO:0160023
Synonyms: sternutation
Parent terms: is a reflex
